# petite: increased

Organism: Nakaseomyces glabratus CBS 138
Source: Candida Genome Database phenotype annotations

The formation of smaller than wild-type colonies on fermentable carbon sources (e.g., glucose), due to a respiratory defect. The respiratory defect could result from mutation or loss of the mitochondrial genome, or from a nuclear mutation affecting respiration. The fermentation of glucose produces ethanol, which is metabolized by the respiratory pathway in wild-type cells and contributes to colony size; respiratory-deficient mutants are unable to utilize this ethanol.

Genes whose perturbation gives this phenotype (1):
- KSP1 (putative serine/threonine protein kinase KSP1): null, haploid, classical genetics, higher propensity to formation of cells with dysfunctional or absent mitochondria PMID:41718479
